GO term: negative regulation of T-helper 1 type immune response
Species: Bos taurus
Database: Gene Ontology annotations
Description: Any process that stops, prevents, or reduces the frequency, rate, or extent of a T-helper 1 type immune response.
Identifier: GO:0002826
Synonyms: down regulation of T-helper 1 type immune response; down-regulation of T-helper 1 type immune response; downregulation of T-helper 1 type immune response
Parent terms: is a negative regulation of adaptive immune response based on somatic recombination of immune receptors built from immunoglobulin superfamily domains; is a regulation of T-helper 1 type immune response
Regulates: negatively regulates T-helper 1 type immune response
Child terms with annotated genes: negative regulation of T-helper 1 cell differentiation (1)
Aspect: biological process
Evidence codes: IEA electronic annotation

Genes annotated directly (1):
- IL33R (interleukin 33 receptor): involved in, IEA

Further genes annotated to more specific terms (1):
- ASCL2 (achaete-scute family bHLH transcription factor 2)
